Organism: Homo sapiens
Source: DSigDB
Evidence: text mining of abstracts

Genes named with it (19):
- BFAR (bifunctional apoptosis regulator): PMID 21242261, 21242261, 23372731, 23291633, 21829567
- CBL (Cbl proto-oncogene): PMID 21224499, 24441193, 22841543, 23291633, 21829567, 21829567
- F2RL1 (F2R like trypsin receptor 1): PMID 21331192, 21331192, 20339899, 23166707, 23166707
- FOXP3 (forkhead box P3): PMID 20980995, 23956437, 23786412, 23786412, 22969191, 21784975
- ICAM1 (intercellular adhesion molecule 1): PMID 23185765, 22029500, 24229480, 24229480, 24411672
- IL10 (interleukin 10): PMID 20074376, 23956437, 20646418, 24316276, 21097874, 24931258
- IL1B (interleukin 1 beta): PMID 20228420, 20423151, 19956958, 19997974, 20171598, 20868668
- IL27 (interleukin 27): PMID 23901119, 24529703, 20310011, 22788928, 23395087, 24442266
- IL6 (interleukin 6): PMID 21224499, 19998380, 22997830, 22796676, 23665426, 23395087
- IRAK1 (interleukin 1 receptor associated kinase 1): PMID 23742179, 23742179, 24815859, 21198552, 21600888
- IRF6 (interferon regulatory factor 6): PMID 21984950, 21097874, 21688122, 21198552, 21600888
- ISYNA1 (inositol-3-phosphate synthase 1): PMID 22864746, 20423151, 21187179, 19735360, 23434856, 21958875
- MPO (myeloperoxidase): PMID 22242439, 21562785, 21984950, 22576006, 23099257, 23248405
- NELFCD (negative elongation factor complex member C/D): PMID 24452840, 23226271, 21898680, 22788928, 20797389
- OPTN (optineurin): PMID 21193045, 21688122, 20828550, 20469967, 24229480
- PALS2 (protein associated with LIN7 2, MAGUK p55 family member): PMID 21193045, 20310011, 22880035, 23989450, 20947704, 23681475
- TAOK1 (TAO kinase 1): PMID 22997830, 23434856, 24769544, 21763290, 23936328, 21554873
- TLR4 (toll like receptor 4): PMID 23656243, 21887846, 19956958, 20828550, 22046243, 20171598
- TNF (tumor necrosis factor): PMID 21863329, 23517616, 23901119, 20143464, 24529703, 20980995

Compound: Picryl sulfonic acid
